Gene set: muc2
Species: Homo sapiens
Database: Harmonizome dataset GeneRIF Biological Term Annotations
Description: mucin 2, oligomeric mucus/gel-forming. This gene encodes a member of the mucin protein family. Mucins are high molecular weight glycoproteins produced by many epithelial tissues. The protein encoded by this gene is secreted and forms an insoluble mucous barrier that protects the gut lumen. The protein polymerizes into a gel of which 80% is composed of oligosaccharide side chains by weight. The protein features a central domain containing tandem repeats rich in threonine and proline that varies between 50 and 115 copies in different individuals. Alternatively spliced transcript variants of this gene have been described, but their full-length nature is not known. [provided by RefSeq, Jul 2008] (NCBI Entrez Gene Database, 4583)
Set type: biological term
Association: gene-biological term associations from literature-supported statements describing functions of genes
Measurement: association by literature curation

Genes (42):
- IL1B (interleukin 1 beta)
- PTEN (phosphatase and tensin homolog)
- RPS6KA5 (ribosomal protein S6 kinase A5)
- PTGER4 (prostaglandin E receptor 4)
- PSMD9 (proteasome 26S subunit, non-ATPase 9)
- MUC5B (mucin 5B, oligomeric mucus/gel-forming)
- MME (membrane metalloendopeptidase)
- PIK3CA (phosphatidylinositol-4,5-bisphosphate 3-kinase catalytic subunit alpha)
- CAMP (cathelicidin antimicrobial peptide)
- MUC3A (mucin 3A, cell surface associated)
- MYC (MYC proto-oncogene, bHLH transcription factor)
- APC (APC regulator of Wnt signaling pathway)
- CDX2 (caudal type homeobox 2)
- CREB1 (cAMP responsive element binding protein 1)
- MAPK8 (mitogen-activated protein kinase 8)
- ATF1 (activating transcription factor 1)
- TFF3 (trefoil factor 3)
- MUC5AC (mucin 5AC, oligomeric mucus/gel-forming)
- MAPK14 (mitogen-activated protein kinase 14)
- CDH1 (cadherin 1)
- NFKB1 (nuclear factor kappa B subunit 1)
- KRAS (KRas proto-oncogene, GTPase)
- IL6 (interleukin 6)
- LGALS3 (galectin 3)
- MUC17 (mucin 17, cell surface associated)
- MUC8 (mucin 8)
- PTGS2 (prostaglandin-endoperoxide synthase 2)
- ATOH1 (atonal bHLH transcription factor 1)
- TP53 (tumor protein p53)
- MUC4 (mucin 4, cell surface associated)
- EGFR (epidermal growth factor receptor)
- TFF1 (trefoil factor 1)
- FGF2 (fibroblast growth factor 2)
- STAT6 (signal transducer and activator of transcription 6)
- KRT20 (keratin 20)
- PIK3CG (phosphatidylinositol-4,5-bisphosphate 3-kinase catalytic subunit gamma)
- SMAD4 (SMAD family member 4)
- MUC6 (mucin 6, oligomeric mucus/gel-forming (gene/pseudogene))
- SOX9 (SRY-box transcription factor 9)
- MUC2 (mucin 2, oligomeric mucus/gel-forming)
- JUN (Jun proto-oncogene, AP-1 transcription factor subunit)
- MUC1 (mucin 1, cell surface associated)
